Organism: Homo sapiens
Source: Harmonizome dataset NURSA Protein-Protein Interactions
Set type: interacting protein
Association: protein-protein associations by co-occurrence of proteins in complexes recovered using IP-MS
Measurement: protein complex by immuno-precipitation followed by mass spectrometry

Genes (11):
ARMC7, KIF13A, VWA8, USP34, THEMIS, ACTBL2, CAPRIN1, CUL1, PSMF1, LIMK1, USP10

Gene set: DIAPH1
diaphanous-related formin 1. This gene is a homolog of the Drosophila diaphanous gene, and has been linked to autosomal dominant, fully penetrant, nonsyndromic sensorineural progressive low-frequency hearing loss. Actin polymerization involves proteins known to interact with diaphanous protein in Drosophila and mouse. It has therefore been speculated that this gene may have a role in the regulation of actin polymerization in hair cells of the inner ear. Alternatively spliced transcript variants encoding distinct isoforms have been found for this gene. [provided by RefSeq, Jul 2008] (NCBI Entrez Gene Database, 1729)
Link: http://www.ncbi.nlm.nih.gov/gene/1729
